ZHX3
Homo sapiens, miEAA, miRTarBase mature

microRNAs (26):
hsa-miR-511-3p, hsa-miR-124-3p, hsa-miR-186-3p, hsa-miR-5011-5p, hsa-miR-548e-5p, hsa-miR-483-3p, hsa-miR-4793-3p, hsa-miR-6867-5p, hsa-miR-3171, hsa-miR-3130-3p, hsa-miR-425-5p, hsa-miR-877-3p, hsa-miR-6795-3p, hsa-miR-6826-3p, hsa-miR-100-3p, hsa-miR-223-5p, hsa-miR-190a-3p, hsa-miR-150-5p, hsa-miR-6749-3p, hsa-miR-1183, hsa-miR-410-3p, hsa-miR-4778-5p, hsa-miR-6887-3p, hsa-miR-1277-5p, hsa-miR-3117-5p,
hsa-miR-574-5p
